Transcription factor: CXXC4 (CXXC finger protein 4)
Species: Homo sapiens
Database: ChEA3 tissue library, prostate
Content: genes co-expressed with the factor in samples of this tissue

Co-expressed genes (300):
ADH1A, AC007272.3, RP11-478C6.2, RPS21P4, ADH1C, OSTN, LEFTY2, RPL23AP32, HLA-DRB6, RPL23AP34, BP-2171C21.2, CIDEC, ANKRD18DP, RP11-464D20.2, CACNA2D3, TPTE2P1, RP11-1223D19.1, RP11-141C7.2, GRIP2, NT5C1B, ACYP2, AC018804.6, HMGB1P35, RPL23AP53, CH17-13I23.3,
GNRHR, GPAA1P2, ZNF718, GHRL, ERICH6, SEC16B, C3orf86P, ACMSD, AC090958.5, CFAP99, PLGLB2, AC108938.5, RP11-6L6.2, ADH1B, ENPP7P4, RP11-894J14.5, SP140, ZNF512, RP11-553K23.2, RP11-848G14.2, GUSBP4, GIMD1, AC131097.4, SSUH2, CADM3,
RP11-815J4.6, PGBD4P3, TRBV27, RP11-206L10.8, SDHAP1, CCDC192, NPHP3-ACAD11, DEFB109A, CTC-250P20.2, PRSS44P, API5P2, TRGV2, INHCAP, ITLN2, RP11-495P10.10, KCNJ13, ADIPOQ, CD96, KRT18P34, H1-12P, ALG1L2, PRSS51, RP11-497H16.7, CR1, C3orf80,
SNRK, CLEC19A, RP11-453E17.3, XXBAC-BPG181B23.6, RP11-434D12.1, LGR5, FOXD3, CASP8AP2, HCG27, TRIM26BP, AC068279.3, HSD17B13, SUGT1P3, GPAA1P1, CTD-2104P17.1, GLYCTK, ADGRE1, MTTP, GPR79P, NKAPP1, RPL23AP1, SIGLEC17P, RP11-100G15.10, ZNF518A, HMGN2P28,
ABCB1, HMGB3P20, OR2A4, NFATC3, RP11-260N14.1, MGAM2, XXBAC-BPG32J3.20, TSSK1B, ZBTB45P1, AC090774.2, ZNF876P, GS1-124K5.8, PPP1R2, CRHBP, TPTE2P5, DEFB109B, RP11-43F13.1, CLCP1, RP11-403I13.4, ARSLP1, ZNF839P1, GPR146, ZFP90, RP11-586K12.13, RAB40AL,
SIGLEC6, AC092835.2, SH3BP5, ACVR2A, IGFBP7, RP1-172N19.1, RP11-481L19.3, PARP4P3, RP11-506K19.1, RPL23AP51, GLUD1P6, RP11-433C9.3, BMS1P2, RP13-228J13.10, CTD-2285G11.1, RP11-303G3.6, RP11-15B24.3, SLC9A9, CTD-2666L21.1, OR6E1P, CTD-2313N18.7, RP11-536C10.20, CNTN4, RP11-407P15.1, REG3A,
RP11-605P22.1, AC025263.3, RP11-192I24.1, AC005255.3, ALPI, OR9K1P, SIGLEC22P, CDX1, RP4-777O23.3, WFIKKN2, PPP1R2P1, AC005779.2, CSH1, TRIL, RP13-512J5.1, DEFB131A, BPIFB9P, RP5-937E21.8, IGKJ2, HCG22, LINC00674, RP11-382B18.5, CLDN34, AC055876.1, FAM238A,
CTD-2649C14.1, RP11-23J9.6, AC004381.8, CSH2, CYP2G1P, AC007228.8, RP11-343C2.7, KRT18P31, TPRG1, RP11-697N18.3, RP11-402G3.5, XX-FW81066F1.2, AC093063.2, RP11-403P17.5, GOLGA8M, TMEM247, BMS1P21, RP11-1221G12.2, RBMY2BP, C3orf38, RP11-73B2.6, FAM74A3, PFN1P6, AC073135.8, CICP6,
HSFY2, C4orf50, ANKRD62P1, CHSY3, CSPG4P5, TRGV1, AP005242.1, FAM90A2P, RP13-33H18.1, GS1-600G8.4, RP11-157L3.6, CD99P1, PGA5, PFN1P3, DEFB109D, CTD-2547E10.6, RP13-210D15.9, TPTE2P6, BCRP7, BMS1P17, OR8T1P, RP11-844P9.2, RP11-342A23.1, KIF28P, SLC6A21P,
CALHM6, LDC1P, AKR1C8, AC016582.2, RP11-727A23.8, FIGNL2, CYP4A26P, TRGV8, RNASE4, TRGV5, RP11-193F5.4, OR7E46P, RP11-77K12.5, RP13-210D15.4, OR5BT1P, IGSF10, OR5BK1P, IDSP1, GOLGA2P2Y, RP11-141C7.5, RP4-809F18.1, RP11-885B4.2, RP11-23J9.7, RP11-474N8.9, LILRA4,
ANTXRLP1, C5orf67, OR2A1, ZCCHC18, IGKJ1, SPDYE18, FGF10, ADAD2, RP11-123K3.4, BMS1P3, RP11-536C10.12, ATE1OSP, ANKFN1, OR5AH1P, RFPL1, HOXA6, OR7E101P, IL21, ENPP7P7, KLF17P2, AC023908.1, AL365273.1, EEF1DP2, NPR1, ATXN3L,
RP11-508N22.9, RP11-402G3.3, AC010642.2, PPP1R2P4, ENDOU, RP4-614O4.11, RP11-215A19.2, DCP1A, UBE2Q2P11, CR848007.2, GS1-259H13.13, CHST4, ENPP7P3, PRIM2, RP11-212P7.1, SMIM2, P2RY12, KLRA1P, PRICKLE2, ENPP7P1, MRPL35P3, LRRC37A15P, RP11-795F19.5, SAA2-SAA4, MRPL42P4
